Organism: Homo sapiens
Source: miEAA, miRBase Seed family mature

microRNAs (2):
- hsa-miR-340-3p
- hsa-miR-6827-3p

microRNA set: CCGUCUC
